Dysfibrinogenemia
Homo sapiens, Harmonizome dataset DisGeNET Gene-Disease Associations

Qualitatively abnormal fibrinogen. (Human Phenotype Ontology, HP_0011901)

Link: https://www.disgenet.org/browser/0/1/0/C1260903
Set type: disease
Association: gene-disease associations curated from genetic association studies
Measurement: genetic association by data aggregation from genome-wide association and other genetic association studies

Genes (14):
COX8A, F10, F13A1, F2, F5, FAM110A, FGA, FGB, FGG, PCID2, PLG, SERPINC1, SERPIND1, THBD
